regulation of phosphate metabolic process
Homo sapiens, Harmonizome dataset GO Biological Process Annotations 2023

Any process that modulates the frequency, rate or extent of the chemical reactions and pathways involving phosphates. (Gene Ontology, GO_0019220)

Link: http://amigo.geneontology.org/amigo/term/GO_0019220
Set type: biological process
Association: gene-biological process associations from curated gene annotations
Measurement: association by literature curation

Genes (15):
- IGBP1 (immunoglobulin binding protein 1)
- MCM7 (minichromosome maintenance complex component 7)
- BARD1 (BRCA1 associated RING domain 1)
- IL4 (interleukin 4)
- IGBP1C (IGBP1 family member C)
- PSEN1 (presenilin 1)
- CD24 (CD24 molecule)
- SRPX2 (sushi repeat containing protein X-linked 2)
- SIRT2 (sirtuin 2)
- SMG7 (SMG7 nonsense mediated mRNA decay factor)
- GNB3 (G protein subunit beta 3)
- SMG6 (SMG6 nonsense mediated mRNA decay factor)
- RAD17 (RAD17 checkpoint clamp loader component)
- IKBKB (inhibitor of nuclear factor kappa B kinase subunit beta)
- SMG5 (SMG5 nonsense mediated mRNA decay factor)
